Organism: Homo sapiens
Source: Harmonizome dataset GeneRIF Biological Term Annotations
Set type: biological term
Association: gene-biological term associations from literature-supported statements describing functions of genes
Measurement: association by literature curation

Genes (19):
CYP1B1, STS, CYP2S1, HSD17B1, MMACHC, IDH1, CYP1A2, RSAD2, CRYAB, PDK2, TFRC, BCKDHB, PPARGC1A, EPAS1, PDIA2, MTRR, HMOX2, CYP19A1, CYP1A1

Gene list: reductive
